adult octopaminergic neuron
Drosophila melanogaster, Alliance of Genome Resources curated wild-type expression

Any octopaminergic neuron of the adult.

Identifier: FBbt:00058203
Parent terms: is a octopaminergic neuron; is a adult aminergic neuron
Child terms with annotated genes: adult octopaminergic and glutamatergic neuron (1); octopaminergic AL2 neuron (4); adult octopaminergic subesophageal VM neuron (3); octopaminergic VL neuron (4); octopaminergic ASM neuron (4)

Genes expressed here (7):
- Oamb (Octopamine receptor in mushroom bodies): (adult stage, in situ reporter) PMID:32060912
- Octbeta1R (Octopamine beta1 receptor): (adult stage, in situ reporter) PMID:32060912
- Octbeta2R (Octopamine beta2 receptor): (adult stage, in situ reporter) PMID:32060912
- Octbeta3R (Octopamine beta3 receptor): (adult stage, in situ reporter) PMID:32060912
- Tdc2 (Tyrosine decarboxylase 2): (adult stage, in situ reporter) PMID:32060912
- VGlut (Vesicular glutamate transporter): (adult stage, in situ reporter) PMID:32060912
- Vmat (Vesicular monoamine transporter): (adult stage, in situ reporter) PMID:32314735

Further genes annotated to more specific terms (2):
Octalpha2R, Tbh
